# PCGF2 (polycomb group ring finger 2)

Organism: Homo sapiens
Source: ChIP-Atlas target genes
Method: ChIP-seq peaks within 1 kb of the transcription start site, averaged over public experiments; at most 1,000 genes are listed

Genes ranked by mean peak score (1000):
DACH1, OTX1, SIX2, NKX2-1, CDK5R2, HOXA7, TLX3, PAX6, EVX2, BCL11A, HOXC9, MTRNR2L2, LHX6, HOXC8, FOXF2, HOXA11, SIX3, DLX6, FOXL2NB, FOXL2, HOXC5, TFAP2A, FOXD2, TWIST2, KCTD12,
DLX1, HOXB8, POU3F2, HOXA2, HOXD10, OTP, HOXC11, MEIS1, MTRNR2L8, SLC35D3, HOXB5, FOXC1, SIX1, NRN1, POU3F1, HOXD11, PRDM12, ZFHX4, HOXB4, EMX2, MAML3, TAL1, GRHL2, DRGX, MAF,
PAX2, TLX2, ONECUT1, NTN1, SOX9, FGF9, IHH, FOXI3, PHOX2B, HOXD8, HELT, EGR3, FOXE1, INAFM2, CBX4, NKX2-4, FOXC2, NEFL, ZIC4, BHLHE22, SOX14, HOXD9, HOXC13, TMEM178B, FOXF1,
C11orf96, VAX1, HAND2, HOXA13, KCNMA1, TMEM178A, SHISA6, HOXB6, CDKN2C, POU4F3, HOXC6, HOXA6, ZNF536, MAFB, HOXA9, UBE2QL1, HOXC10, NR2E1, HR, SHOX2, NKX1-1, JPH1, FOXB1, DMBX1, PAX3,
PRDM13, RUNX2, HIC1, MAFA, FEZF1, FEZF2, PRRX1, PAH, ASCL1, SFRP2, FOXQ1, NEUROD2, HOXB9, ADRB1, FOXD3, TBX2, POU4F1, GSC, ZIC2, AGPAT5, HNF1B, FAM43B, FOXL1, KCNG3, FLI1,
HOXC4, FZD1, HOXA4, EVX1, EBF3, KLF14, SKOR1, SLC6A20, MEIS2, NFIX, LHFPL3, NR2F2, SP5, SATB2, FOXG1, WNT5A, SHC3, KCTD1, HOXC12, PRKG1, FOXB2, HOXA3, PLXNC1, PARP8, HOXA5,
SHISA9, TBR1, GHSR, AGAP2, PLXND1, TWIST1, PRDM16, PCDH17, LMO1, ALX1, PPP2R2C, MAK, GRM7, C3orf80, NOL4L, GPR27, EIF4E3, ZNF521, HOXB2, ZFHX3, JPH3, NRG3, TMOD1, NALF1, C1QL3,
RFX4, MAGI2, FST, CEBPA, NOG, TFAP2B, ARL4C, LRRTM1, MDGA2, RGS7BP, ALX4, C1QL1, IRX5, WRAP73, PRR14, HSPA2, SOX21, RGPD2, RGPD1, FAM78B, RNF150, RUNX3, KCNK12, LHX9, ISL1,
MLLT3, ALDH1A2, NR2F1, NTRK3, PPM1L, ABTB3, NTNG2, CDC50B, SOX1, PTCHD1, MEF2C, SMARCA2, FAM47E-STBD1, FAM47E, DLX2, GRID1, KCNC1, HPSE2, PTCH1, NEFM, TRIM36, ANKRD63, PAX9, WNT3, COL12A1,
RTN4RL1, VSX2, INSM1, CBLN1, IL20RA, NME8, CBX2, ASIC4, ZIC5, NPTX1, CACNG4, CELF4, LMO4, GATA2, PLXNA4, SOX7, DMRTA2, PABPC1L2A, HIVEP2, DMRT1, IGFBP5, GSX1, DLX3, HHIPL1, CCDC85C,
OXR1, KCNQ5, ENTREP2, SMARCD3, IRF2, ZBTB10, PAQR9, CA10, CYP26A1, TSHZ1, PABPC1L2B, CNNM1, ELAVL2, TRIL, SLC16A10, NRXN1, BAMBI, SPATC1L, SAMD4A, FIGN, FGF12, KLHL29, CDH12, HSPA1A, ZNF362,
PAPPA, MTRNR2L9, NOL4, NR5A2, OXTR, SIAH2, PCDH7, PTCHD4, LBX1, BCL11B, HOXA10, RPS29, OVOL2, METTL17, OLIG3, BDNF, EBF1, RGMA, IRX2, IRX2-DT, EPHB1, PITX2, RAD51B, FGF16, FZD2,
TOX, TPTEP2-CSNK1E, TFAP2D, IRS4, FOXE3, LHX2, SLCO3A1, PPM1H, KCNA3, SFRP5, TNRC18, PTH1R, NPL, ZBTB46, HSPA1B, ADRA2A, SBSPON, SLAIN1, NRG2, MECOM, SKAP2, SP8, WT1, IRF1, NHLH2,
DIO3, BMP7, BHLHE41, CCNO, SNCB, EIF4E1B, BMPR1B, SUSD5, GATM, HES5, HSPA1L, NDUFB3, HYCC2, PBX3, ERGIC2, ATXN1, FOXO6, TLL1, EYA2, HS6ST3, TBX4, HEY1, STXBP5L, KATNB1, CACNA1G,
STAT1, L3MBTL3, SIX6, EGR2, GJA3, BCL2, ZHX2, PCOLCE2, ONECUT2, XAB2, RSPO2, THBS4, CDIPT, GSTA4, KAZN, FJX1, RIPK4, KCNMB4, ILF2, FGF5, RALYL, TMEM94, ERG, EN1, TBC1D30,
DBX1, NEUROG2, SOWAHA, CDK6, PPP1R13L, POLR1G, ADAMTS2, PPP1R9B, JAG2, CDC23, FAXC, ARMC1, PCNX3, NTN4, IL17D, SNTB1, CDCA7, NRG1, IFTAP, PCDHA2, DDN, CSMD2, KCNQ4, NR4A3, DGKI,
TPM1, HMX3, HCN4, CSGALNACT1, HOXB7, ZEB2, DUSP4, TNFRSF11A, MAMLD1, INA, PKDCC, PPARGC1A, SNCA, MEOX2, VGLL2, PPP2R5C, HTR1B, COA1, LHX1, MED24, CLVS2, DLX5, MTUS1, ZNF703, PSMD4,
LMO2, BMI1, GPR88, KCND3, HOXD3, PPP2R2B, CAMK2N2, HTR7, ALX3, PRDM14, ATF3, PARP2, WNT10A, PTGR3, TLX1, MAP3K21, KLHDC10, PKNOX2, PDGFB, CKAP5, GNAL, CCDC107, ISL2, POU4F2, OCLN,
ABTB2, RASSF10, GCDH, ABCC9, CRIM1, LRRC10B, KCNF1, GNAO1, TNIK, PEX5L, IGF2BP2, SNX15, IGSF11, SFTPC, LGI3, PCDH10, CTXND1, TMEM106B, NSA2, GFM2, EGLN3, GLB1L3, SIX4, HMGA2, KCNQ3,
SALL1, PHOX2A, NPAS4, PBX1, SIX5, UNCX, EOMES, CCDC59, SSBP1, CHCHD6, OPA1, TMEM38B, OVOL1, MEX3B, NPR2, HPGD, NCDN, KIAA0319L, TC2N, GALNT16, SRP9, PDX1, GPR25, NALF2, NCOA1,
MRPL16, ZBTB8B, PLCL2, NUF2, CCN1, PDZRN3, NFIA, RASGRF1, MAN1A1, ZDHHC14, PCDH8, ADRA2C, RFWD3, KRT222, CYP26B1, MED12L, GALR1, FAAP24, CEP89, ARID5B, HERC5, TBC1D4, FOXN4, BARX1, USP36,
PRPH, GADL1, NOTO, GDNF, EED, TSHZ3, PSMD3, LHX4, ZNF608, APCDD1, KCNN2, PLAG1, HTR6, SOSTDC1, SLC1A3, SIRT4, HHIP, SSBP2, VSNL1, GSG1L, PCDHA5, EPHA3, HNRNPAB, ZNF687, ATOH8,
DNAJC24, DCDC1, FGD4, RAB3IP, CD24, CACNB2, ANK3, TRIM62, GPC6, CSMD3, COX16, SESN3, PHB1, INHBB, FRA10AC1, SC5D, HOXD13, EFEMP1, IKZF3, CACNB4, RBBP5, GHDC, CXXC4, BMP6, ST8SIA3,
EFNA5, RNF182, CCDC66, NRP2, QRICH1, PRRG2, NOSIP, CAVIN1, WDR74, RPN2, MROH8, COPS4, BCOR, UNC5A, HOXD4, DMRT3, DPF3, FRZB, ZNF785, IARS1, GFRA2, C1orf21, TBL1X, CNEP1R1, CBX8,
SYT6, NEK10, CCNA1, CDON, CDK12, TMEM271, SNRPB2, HOXB1, MRPS23, WDR36, UTP3, KLHL20, RORB, CADPS, RGPD6, KLHL14, PPP2R5B, ZBTB42, PGBD4, EMC7, CDH2, AIRIM, B3GALT5, RASEF, IRF8,
VIRMA, PLAAT5, SOX10, SCRG1, RREB1, RPS20, METAP1, HYAL2, SLC26A5, DES, CAPS2, UST, ADGRB1, NLRX1, LAMA1, ZNF688, GLDC, POGLUT2, HS3ST2, BIVM, ESRP1, RWDD1, STK35, TSLIG3B, NAALAD2,
PEX3, ADAT2, TMEM260, ATR, GFI1, GATA3, NKX3-2, FAM204A, CLDN3, GTF2H2C_2, MNS1, ERCC1, CDKN2A, SIDT2, GTF2H2C, PHACTR1, NTNG1, NLGN1, ALG10, CACNA1E, RFX6, MCF2L, BAHD1, PHPT1, TAFA5,
CFAP91, STK39, ARL14EP, SHISA3, MTMR9, ANKS1B, SP2, PPP1R36, ZNF503, KCTD8, IKZF2, C1QL2, PHF21B, FAM53C, CDC25C, GABRB2, FOXA2, SF3A3, STX16, NME1-NME2, NME1, INSM2, ID4, PPIP5K2, GIN1,
GRIN3A, FLT3, GTF2H2, CHCHD7, IQUB, TIGD2, SOX5, EFCAB6, TMEM200A, SAMD3, NRARP, GALNT17, TTC6, MEGF8, KCNJ3, CHD7, C3orf70, ANKRD60, CDCA7L, TMEM158, MYC, BARX2, GOT1, PPP6R1, NKX2-2,
MNT, RRP15, LSG1, ARHGAP6, UXS1, SMG8, PUM3, TTC1, ESRRG, CABP7, ATP2B1, KRR1, ZDHHC16, ST8SIA2, KCNK2, EXOSC1, CPEB2, BNC1, PAK1IP1, C6orf52, VCAN, PROX1, MSC, TFAP2C, RCAN1,
IQSEC2, C19orf53, BSPRY, INO80B, COL19A1, MORN4, TSPAN19, LRRIQ1, KCNK1, GAS1, EFCAB14, STX18, IGF2, RNF121, PREX2, LOC100133315, KHSRP, NMT1, FMO4, DCAKD, CLDN10, INTS12, GSTCD, EGFLAM, ACP7,
SIDT1, API5, GRIK3, GPR12, TSFM, FBLL1, ZNF165, TMEM217, TBC1D22B, LRRC38, PFDN4, HNRNPA2B1, CBX3, SNRPF, NEFH, LSM5, COL27A1, TSSC4, SYBU, SOX3, PRKCI, VRK1, DNM2, ADAMTS15, SRFBP1,
SLC30A3, EML5, PCSK1N, KLHL2, INTS10, ERO1B, CA4, KIAA0319, JUN, FGF8, ASTN1, UTP23, TBX1, SOX18, PDE4D, CD200, PTPRJ, ALG10B, RNF187, PLEKHA8, H4C3, FRG1, DOCK3, SYK, PRKCE,
EVI5L, BPNT1, MTF2, ALDH3B2, GRIA4, FOSL2, TENM2, IFFO2, DRAP1, C11orf68, GRIN2A, RBM28, HSP90AB1, FLCN, USP30, SP9, POU3F4, OGA, MYCBP2, MGAT4A, KNL1, GOSR2, ESM1, DUSP7, CCDC39,
PLEKHM3, ACTR1A, SPRY1, RPL22, PCDHA11, RPL27, DSTYK, NEMF, ADRA1B, ADGRB3, PDLIM3, BMS1, SP1, PCSK1, PAX1, GALM, EMC2, GON4L, ANKRD13A, OSCP1, PRR16, SPA17, SLC35B1, SIAE, HS3ST3B1,
DMAP1, ADGRB2, TMEM266, PCLO, WHRN, MTRNR2L1, JAG1, GABBR2, SLC25A11, RNF167, PRPF40A, MAP3K11, CYP24A1, PSMF1, GNB2, TEX2, H4C12, BRF2, RBBP8NL, LRRTM3, WDR11, NDST3, CCNJL, OLIG1, AHR,
TBC1D1, RPS7, MAP3K7, ATF6, ZNHIT3, TMEFF2, SHCBP1L, LRP1B, TOR1AIP1, ADAMTS19, ZEB1, MKRN2, MAP3K13, EXOSC5, CRYBG1, BCKDHA, USP44, MRPL1, IGSF9, GBX1, CBX7, WNT6, TMPO, TPRA1, PHLPP1,
SHROOM2, MBIP, EIF3B, GMFB, GALK2, COPS2, RIMS2, JRK, TSHR, SLFN11, RPL17-C18orf32, RPL17, POLR1H, OGFOD2, NFIL3, VTA1, PSMA1, NMBR, SV2B, SEZ6, RAET1L, HOXD1, RBM15, CXADR, ADCY8,
ACTA2, PARL, TMEM41A, TMEM255B, TARDBP, RPS11, LRRC8A, KYAT1, HEXIM1, CFAP65, CCDC110, COMMD9, CFAP418, SMN2, SMN1, SATB1, EXD2, EPS8, ETNPPL, MIA3, NBEA, MAB21L1, CHSY3, CDC5L, LNPEP,
FAM149B1, ECD, CTNND1, CRMP1, COMMD2, PFN2, OBI1, NKX2-3, FREM3, STAT3, CELF2, PYROXD1, OASL, C1S, AQR, WDR43, TEFM, NUP54, CENPE, ZNF354A, SPATA17, SLC25A32, GPATCH2, DCAF13, UBB
